# Vasomotor Rhinitis

Organism: Homo sapiens
Source: miEAA, HMDD precursor

microRNAs (7):
- hsa-mir-449b
- hsa-mir-126
- hsa-mir-190b
- hsa-mir-449c
- hsa-mir-2110
- hsa-mir-92b
- hsa-mir-543
